Neuroblasts
Homo sapiens, PanglaoDB

Organ: Brain
Germ layer: Ectoderm

Canonical markers (50):
PHF1, VLDLR, NEUROG1, NES, SP9, CCKAR, EGFR, EZH2, LRP8, NCAN, DAB1, NEUROD1, EPHA4, ZBED4, EOMES, SP8, DRAXIN, MARK2, ITGA6, NKX6-1, NTNG1, POU6F2, ERBB4, NEUROG2, PROKR2,
SALL3, TUBB3, CCKBR, PROK2, CUX2, MAPK7, TSHZ1, TACC3, GRM5, SCGN, TRIM32, CNR1, PROS1, KLK3, IGFBPL1, DLL3, SIRT1, ASCL1, ISL1, WT1, PBX1, NCAM1, DLX2, DCX, EFNA2
